DAPK1
Homo sapiens, Harmonizome dataset Pathway Commons Protein-Protein Interactions

death-associated protein kinase 1. Death-associated protein kinase 1 is a positive mediator of gamma-interferon induced programmed cell death. DAPK1 encodes a structurally unique 160-kD calmodulin dependent serine-threonine kinase that carries 8 ankyrin repeats and 2 putative P-loop consensus sites. It is a tumor suppressor candidate. Alternative splicing results in multiple transcript variants. [provided by RefSeq, Dec 2013] (NCBI Entrez Gene Database, 1612)

Link: http://www.ncbi.nlm.nih.gov/gene/1612
Set type: interacting protein
Association: protein-protein associations from low-throughput or high-throughput protein-protein interaction data
Measurement: association by data aggregation

Genes (63):
RPS6KA3 NTN1 BCL2 PPP2R2D TP53 CUL2 LNX1 UBC PKM YWHAQ KLHL42 DDB2 LIN7C MAPK1 FADD RIPK3 KLHL20 YWHAB PALS1 UNC5B TNFRSF1A DDB1 RBX1 KRIT1 PATJ
CUL1 TSC1 MYH10 MIB1 MAPK3 IKBKG LRRK1 STX1A TRADD CUL4B MYL12B UBA52 ARHGEF11 PDCD6 DOCK7 UNC5C RPS6KA1 PPP2R2A BECN1 CAMKK2 PALM2AKAP2 MCM3 MPDZ CCNDBP1 CUL3
PPP2R1B ST13 HSP90AA1 LRRK2 CUL4A CALM1 FBXO46 MDM2 TSC2 PPP1R12A COPS5 UNC5A LRCH2
